Organism: Sus scrofa
Source: TISSUES (Jensen lab), experiments channel; confidence from 1 to 5 (part 3 of 3)
Aspect: BrendaTissueOBO

Genes annotated directly: confidence 0, Aarhus, continued:
ASB7, NFATC2, RARG, ADAMTSL2, CBLB, LIG4, HCN3, NUP107, P3H2, RYR2, NDUFAF6, CSTA, FUZ, POLI, ZNF383, IQCC, EMP3, BICRA, CCNJ, CCDC125, PLEKHA3, SHLD2, CFAP97D1, SIAH2, RBM45,
CD274, TULP3, TWNK, MMEL1, C17H20orf96, LOC100514515, SLC16A14, SFTPC, FANCA, PLET1, GK, MTPAP, PPCDC, EHHADH, NARS2, SLC35F2, GARIN5A, DNMBP, FYB1, DENND6A, LHX1, TEX12, RAB19, LRRC40, CDK7,
C17orf80, IL17RD, AZIN2, TLE2, SFT2D2, SLC36A4, ZBTB7B, C9orf64, WDR37, IL1RAPL1, FAAP100, CDH7, ALKBH8, JARID2, KIF16B, SLC8B1, A0A5G2QK97_PIG, B3GNT3, DRC12, SETD4, DPYSL3, DDX4, MSH2, TNNC1, HEYL,
KCNH6, STAC2, DCT, ZNF467, HDHD5, SLC5A3, DOCK2, PRRG2, TCIRG1, VMO1, COL5A2, LRRK2, KLHL30, ORAI1, CARF, ANKRD49, ZNF217, TBXAS1, C2, ING3, EOGT, IRAG2, ENOX1, RPAP1, TMEM102,
KIF22, KANK3, MUTYH, NME7, A0A287AWH9_PIG, ZNF646, INVS, SEMA3F, MPP7, PM20D2, SLC2A13, DHX37, CFAP77, ZFP37, TTC31, PRKDC, MFAP2, CTNS, TSEN2, SSTR3, VRK1, IL2RG, PAK4, SCYL3, TPX2,
TMCO6, TSNAXIP1, CWF19L1, SHQ1, DGKI, A0A287B6P1_PIG, HEATR1, POLD1, PRR15, CENPQ, CXCR4, ST14, ELP6, SH2D6, ABCC3, ASB18, PRDM15, SHROOM4, CA9, KCNJ14, IGFBP6, ELANE, LRRC8D, ADAM19, ZBTB16,
PGAP4, NPM2, I3LN83_PIG, RANBP17, NPPC, SLC35G6, XYLT1, LOC100514323, OSGEP, PLAGL1, ZNF618, ZNF671, SLC25A34, SLC45A4, SCGN, FAT3, NAA35, HSPA12B, MAMSTR, DNAJC24, TPCN2, CEP57L1, I3LBW9_PIG, TRIM62, RLF,
CORT, SLC18A2, SOAT1, SMARCD2, OBSCN, DCLRE1B, LAMB1, TP53BP1, BCLAF3, CATSPER2, FGF12, HAUS3, MST1, NPFF, DMAC1, GPATCH2, TSSK3, KCTD18, A0A5G2QIM0_PIG, MYO19, C8orf48, MYC, SLC10A6, PGAP6, ZNF202,
ZCCHC7, TRAF5, IFT74, WDR35, SDS, ABCA1, MMP17, DDX39A, BEST1, NXPH2, AP5B1, ZFHX2, DEFB1-2, TMEM63C, DSN1, PHETA1, TRIM23, ANKRD65, SBNO2, ADGRL4, GPR173, F8, PARL, ADGRV1, FAM76B,
PSTK, PHC3, A0A287A6E7_PIG, GALNT6, ZFYVE28, SOX10, SEMA3E, PALM3, MKNK2, NSMAF, KBTBD8, PROSER2, SOX6, MYOM2, SSTR1, KCNMB2, LRFN2, COL5A1, CNTN3, BICD2, JADE1, CCNB1IP1, NT5DC2, PALB2, SEMA6C,
NHSL1, SAC3D1, SHPRH, LOC110257935, SPSB2, RECK, BRF2, POLM, MEDAG, HEMK2, SLC30A10, VASN, ZNF268, SERTAD3, PPP4R1, SLC27A3, P3H4, HARBI1, COL21A1, RAB30, TNFAIP8, NOC3L, SPTLC3, SMAD6, RSC1A1,
RBPMS, CLCN1, KIAA0825, CYP4F8, LOC100620540, DHX29, TMEM51, A0A287A4T4_PIG, KLF4, PCTPA, FICD, IQCJ, LOC397380, AMER2, SOX14, DZIP1L, ALDH3B1, DIS3L, L3MBTL3, ZNF362, AFG2B, MAP3K1, CHIC2, RD3L, CELSR3,
SHC1, KCNT2, SLC4A9, MED13L, GPATCH1, HELQ, HDAC7, RFWD3, H2AC21, RGL3, REXO5, DHDDS, TRIB3, IPO4, PCGF5, RBM38, NT5C, LRRK1, SQOR, PAQR7, DDX31, TDP1, BTBD7, POLR3A, LXN,
POLR3G, IGSF3, A0A287A0S5_PIG, PCDHGA4, DHX58, AZGP1, HCRTR2, ZFPM2, STAMBPL1, CACNA1I, TSGA10, NDST3, CABP7, TFEB, AGXT2, EPB41L5, MTMR14, ANKS1A, CEP89, LDAH, SIRAL1, ATP7A, UBAP2L, FAM117A, PDE1A,
ADPRH, LOC100627222, KLHL3, POGLUT3, TMEM177, SPC25, K7GKB8_PIG, CHAD, NLRX1, SGCA, STK24, SLCO1C1, CFAP263, ZSWIM9, ZNF697, MEIOC, HRH2, K7GNK3_PIG, GLTPD2, CIMAP1B, GPR26, QRSL1, PRIM1, PRSS22, VWA5B2,
STING1, SIRT4, LOC100525346, FAM43A, RNF122, RAB20, EXD3, ATR, FRRS1, LONRF2, TBC1D10A, SERPINA1, GNB1L, CEP135, F1S2L9_PIG, HACL1, IL16, TLR3, SYNJ2, CDK15, NCKAP5, SPTY2D1, ZNF565, CEP78, VPS13A,
DGKG, GPATCH3, ELMOD2, MFAP3, UNCX, SASH3, CFAP119, DOCK7, OLFML2A, HSPG2, GTF3A, TARBP1, ZFHX4, BCL9L, CLMP, NHEJ1, ZNF711, RNF223, NCF2, HIC1, BTAF1, ST8SIA6, PTCD1, TTC27, IFI35,
GNA14, PRIMA1, CHAF1B, ARHGAP42, TLL1, PIM1, TMEM201, NUFIP1, GCK, ZDHHC15, WDR86, FAM185A, RBM24, PTBP3, CRISPLD1, TMEM209, ZNF502, LOC100625662, LOC110255360, AGTRAP, SYNE1, COL3A1, CHRNA5, RRP8, GLRA1,
RAD9B, FAM78B, MLXIP, NECTIN1, ULK4, PDIA2, LOC100516355, CBL, COLGALT1, MIDEAS, GPR149, C3H16orf54, DOLK, ENO3, FGA, AGTR1, MOCS2, CATIP, C1QTNF3, WDR83, GRIN3A, TMCO4, GTF2H2C, ECSCR, QTRT2,
MIPOL1, KLHL25, ABCD2, PRELP, THG1L, DBNDD2, POLL, FNDC3B, SOX5, SLC16A6, POC5, METTL16, NHLRC2, ZNF630, SMC4, PPARA, PRAM1, HUNK, CATSPERQ, MGAT4A, C11orf95, FRMD8, ZNF613, RSPH14, LOC102164731,
NSUN6, KLHL35, SLC38A12, TRIM25, SPRED3, GABRQ, HTR2C, ICE2, CDAN1, EMSY, DENND1A, TMTC1, PARP12, FAS, I3L6E6_PIG, DIPK2B, UBXN2B, CEP350, GLI3, KRI1, PGM5, ESYT3, CPLANE1, SSTR2, NOS1AP,
HELZ, KDM1B, TYW1, RGS20, C9orf116, TMEM53, SLC7A4, EPS8L1, TCF3, CRHBP, MGARP, HACD4, MTERF1, SNCAIP, TFB1M, MOV10, LRR1, EARS2, CPLANE2, ZFAT, KBTBD3, MGAT4C, TAX1BP3, LRRC56, A0A287ANG8_PIG,
KCND1, PLCD1, GPLD1, SCLT1, NIPAL2, TEAD1, USP28, SRFBP1, METTL2A, MTHFD2L, TMEM67, CDC25B, MINDY2, KCNJ8, ADAT1, RECQL5, IGF2R, IER3, DNASE1, KCNAB3, SETDB1, OTP, RAB39A, AURKA, SAXO2,
PHF19, INTS8, BDH2, YJU2B, UNC5C, SYT6, ARMC5, VSIG10, CHST3, ZNF470, VRK3, THBS3, COL9A2, CHAF1A, BAIAP2L1, LRP1B, HSPBAP1, GAL, DEFB124, NRM, ZNF827, DGKH, CHRNB1, GNRHR2, USP3,
SMO, ZSWIM1, NUDT19, CARS2, CHRNA7, PAG1, CHST7, RNF180, HTR2A, CDC14B, SCUBE2, PIGN, PFKFB2, SWT1, PTGES, MCPH1, CRISP1, NAPEPLD, NMNAT1, NCBP2L, RASSF7, PITX2, CWC22, NAGA, CEMIP2,
TRIM65, THBS1, LHX6, DUSP4, LOC100153205, CEP295, PLD1, GCNT1, ABCA9, WIF1

Genes annotated directly: confidence 2, Aarhus (2307):
A0A286ZMY0_PIG, A0A286ZS34_PIG, A0A286ZTM7_PIG, A0A286ZUD7_PIG, A0A287ATV8_PIG, A0A287B4H3_PIG, A0A287B522_PIG, A0A287BMT3_PIG, A0A5G2QCF0_PIG, A0A5G2QKX6_PIG, A0A5G2QKY7_PIG, A0A5G2R693_PIG, A0A5G2R9C4_PIG, A0A5G2R9S5_PIG, A0A5G2RNA6_PIG, A2M, AAGAB, AAK1, AAMDC, AAMP, AARS1, ABAT, ABCD3, ABCF1, ABHD11,
ABHD14A, ABHD17A, ABHD3, ABHD4, ABL1, ABR, ACAA1, ACAT2, ACBD5, ACHE, ACLY, ACO2, ACOT13, ACOT7, ACOT8, ACSBG1, ACSF2, ACSL3, ACSL4, ACSL6, ACTA1, ACTN4, ACTR1A, ACTR2, ACTR3,
ACTR3B, ACYP1, ADAP1, ADCYAP1, ADCYAP1R1, ADD1, ADD3, ADH5, ADI1, AGAP1, AGPAT1, AGPAT4, AGPAT5, AGT, AIF1, AIFM1, AIG1, AIP, AK1, AK8, AKAP11, AKAP12, AKAP6, AKIRIN1, AKT3,
ALB, ALCAM, ALDH2, ALDH3A2, ALDH5A1, ALDH6A1, ALDH7A1, ALG13, ALKBH6, ALOX5AP, AMD1, AMDHD2, AMFR, AMPH, ANAPC13, ANAPC16, ANK2, ANK3, ANKH, ANKMY2, ANKRD24, ANKS1B, ANLN, ANP32A, ANXA11,
ANXA2, ANXA5, ANXA6, ANXA7, AP1B1, AP1S2, AP2A1, AP2A2, AP2B1, AP2M1, AP2S1, AP3B2, AP3D1, AP3M2, APBA1, APBB1, APC, APEX1, APLN, APLP2, APOA1, AQP4, ARCN1, ARF1, ARF5,
ARF6, ARG2, ARGLU1, ARHGAP23, ARHGAP35, ARHGAP44, ARHGEF2, ARHGEF9, ARL1, ARL2, ARL2BP, ARL3, ARL6IP5, ARL8B, ARMCX2, ARMCX3, ARNT2, ARPC1A, ARPC2, ARPC3, ARPC4, ARPC5, ARPC5L, ARRB1, ARRB2,
ARSB, ARV1, ASPDH, ASPHD1, ASPNAT, ASRGL1, ATCAY, ATF4, ATF6B, ATG12, ATG3, ATN1, ATP1A1, ATP1A4, ATP1B2, ATP1B3, ATP2B2, ATP2C1, ATP5F1D, ATP5F1E, ATP5IF1, ATP5MC1, ATP5MC3, ATP5ME, ATP5MG,
ATP5PB, ATP5PF, ATP5PO, ATP6AP2, ATP6V0A1, ATP6V0D1, ATP6V1A, ATP6V1C1, ATP6V1E1, ATP6V1F, ATP6V1G2, ATP6V1H, ATP9A, ATRX, ATXN10, ATXN7L3, AUH, AUP1, AVP, AZIN1, B2M, B3GAT1, B3GAT3, B4GALT2, B4GAT1,
BAALC, BABAM2, BACE1, BAD, BAG6, BAP1, BASP1, BAX, BBLN, BCAN, BCAP29, BCAP31, BCAS1, BCAS4, BCKDK, BCL2L1, BCLAF1, BCR, BECN1, BEND6, BGN, BHLHE41, BIN1, BLOC1S1, BLVRA,
BLVRB, BMPR2, BNIP3, BNIP3L, BOD1, BOK, BOLA1, BOLA3, BPHL, BPNT2, BRD2, BRINP1, BRK1, BSCL2, BTBD10, BTBD2, BTBD3, BTF3, BTG1, BUD31, BYSL, BZW1, C11orf68, C14orf119, C19orf12,
C1orf198, C1QA, C1QC, C1QTNF4, C20orf27, C2H11orf24, C2H11orf58, C2H1orf35, C3, C5H12orf57, C5orf30, C5orf49, C6H19orf33, C6orf136, C6orf62, C9orf78, CA2, CAB39, CACNG4, CACNG7, CACYBP, CADM1, CADM3, CADM4, CADPS,
CALB2, CALCB, CALCOCO1, CALCOCO2, CALCR, CALR, CALU, CALY, CAMK2D, CAMK2G, CAMK2N1, CAMKV, CAMLG, CANX, CAP2, CAPNS1, CAPRIN1, CAPZA1, CAPZB, CARD19, CAT, CBLN2, CBR1, CBX3, CBX4,
CCDC124, CCDC136, CCDC47, CCDC85B, CCDC92, CCNG1, CCNI, CCNL2, CCNY, CCP110, CCPG1, CCT2, CCT3, CCT4, CCT6A, CCT7, CCT8, CD151, CD164, CD200, CD247, CD2BP2, CD38, CD47, CD59,
CD9, CD99L2, CDC123, CDC37, CDC42, CDC42EP1, CDC42SE2, CDH11, CDHR1, CDIP1, CDIPT, CDK16, CDK2AP1, CDK5, CDK5R1, CDK5R2, CDK9, CDKN2D, CDO1, CDR2L, CELF4, CEND1, CENPV, CERS2, CETN2,
CFAP20, CFAP36, CFL2, CHCHD10, CHCHD2, CHCHD3, CHD3, CHD4, CHGA, CHGB, CHMP1A, CHMP2B, CHMP3, CHMP4B, CHMP5, CHN1, CHN2, CHPF, CHPT1, CHRNB2, CHST1, CHST10, CHST2, CHTOP, CIB1,
CIB2, CIPC, CIRSR, CISD2, CIT, CITED2, CKAP5, CKMT1A, CLASP2, CLCN3, CLDN10, CLDN11, CLDN5, CLDND1, CLIC4, CLIP2, CLIP3, CLMB, CLN8, CLNS1A, CLPTM1, CLPTM1L, CLSTN1, CLSTN3, CLTB,
CLTC, CMAS, CMIP, CMPK1, CMTM5, CNDP2, CNN3, CNNM1, CNOT7, CNPY2, CNRIP1, CNTF, CNTFR, CNTN1, CNTNAP1, COA4, COG1, COMMD1, COMMD9, COMT, COPA, COPE, COPG1, COPS3, COPS4,
COPS5, COPS7A, COPS8, COPS9, COPZ1, COQ9, CORO1B, COX17, COX4I1, COX5A, COX5B, COX6A1, COX6B1, COX7A1, COX7A2, COX7A2L, COX7C, COX8A, CPD, CPLX1, CPNE6, CPT1A, CRAT, CREB3, CREG1,
CRELD1, CRKL, CRMP1, CRYAB, CSDC2, CSDE1, CSNK1A1, CSNK1G2, CSPG5, CSRP1, CTIF, CTNNA2, CTNNB1, CTNND2, CTRC, CTSA, CTSB, CTSV, CTXN1, CUL1, CUTA, CWC15, CX3CR1, CXCL14, CXXC5,
CYB5A, CYB5B, CYB5R1, CYB5R3, CYCS, CYFIP2, CYP46A1, CYP51A1, CYRIA, CYRIB, CYSTM1, CZIB, DAAM2, DACT3, DAD1, DARS1, DAZAP1, DAZAP2, DBI, DBNDD1, DBNL, DCTN1, DCTN2, DCTN3, DCTN5,
DCTPP1, DDAH1, DDB1, DDHD2, DDR1, DDRGK1, DDX17, DDX24, DDX39B, DDX3X, DDX6, DEAF1, DEGS1, DENND5A, DERL1, DGCR2, DHPS, DHX30, DIPK1A, DIPK1B, DIRAS1, DIRAS3, DKK3, DLD, DLGAP4,
DLST, DMTN, DNAJA1, DNAJA2, DNAJA4, DNAJB1, DNAJB14, DNAJB2, DNAJB4, DNAJB6, DNAJB9, DNAJC18, DNAJC19, DNAJC6, DNAJC7, DNER, DNM1, DNM2, DOCK9, DOK6, DPCD, DPF2, DPM1, DPP6, DPY30,
DPYSL2, DRAP1, DST, DSTN, DTX3, DUSP26, DUSP3, DVL1, DYM, DYNC1I1, DYNC1I2, DYNLL1, DYNLL2, DYNLRB1, DYNLT3, DZANK1, DZIP1, EAF1, EBNA1BP2, EBP, ECE2, ECHS1, ECSIT, EDF1, EDIL3,
EEF1B2, EEF1D, EEF1G, EFHD1, EFR3A, EGFL7, EGLN1, EGLN2, EHBP1, EHD1, EI24, EID1, EIF1, EIF1AX, EIF1B, EIF2AK1, EIF2S2, EIF3A, EIF3D, EIF3E, EIF3G, EIF3H, EIF3I, EIF3J, EIF3K,
EIF3L, EIF4A1, EIF4A2, EIF4E3, EIF4G1, EIF4G2, EIF4G3, EIF4H, EIF5A, EIPR1, ELAVL3, ELL, ELMOD1, ELOC, ELOF1, EMC10, EMC2, EMC3, EMC4, EMC7, ENC1, ENHO, ENO1, ENO2, ENOPH1,
ENPP2, ENSA, EPAS1, EPB41L1, EPB41L2, EPB41L3, EPDR1, EPHX1, EPHX2, EPRS1, EPS15, ERBIN, ERGIC1, ERH, ERI3, ERLEC1, ERMN, ERP29, ESD, ETFB, EVI2A, EVI5L, EWSR1, EXOC2, EXOSC7,
EZR, F1RN91_PIG, F1RTU6_PIG, F1RWB7_PIG, F1RXG7_PIG, F1S2I6_PIG, F1S4M2_PIG, F1S983_PIG, F1SB89_PIG, F1SLI2_PIG, F1SMF9_PIG, F1SMQ1_PIG, F1SQI2_PIG, F1SRB7_PIG, FA2H, FABP7, FADS2, FAF1, FAIM2, FAM102A, FAM110B, FAM120A, FAM131C, FAM162A, FAM171A2,
FAM181B, FAM20C, FAM234B, FAM32A, FAM3C, FAM50A, FARS2, FARSB, FASN, FBXL16, FBXL5, FBXO2, FBXO21, FBXO3, FBXO6, FBXO9, FBXW11, FCER1G, FCGRT, FDFT1, FDPS, FEM1B, FEZ1, FGD4, FGF1,
FGF13, FGF2, FGFR1, FGFR2, FGFR3, FH, FHL1, FJX1, FKBP1A, FKBP1B, FKBP2, FKBP3, FKBP4, FKBP8, FKBP9, FLOT1, FLOT2, FMNL2, FMR1, FN3K, FNBP1, FNDC5, FOLH1B, FOLR1, FOXK2,
FOXO4, FRAS1, FUNDC1, FUNDC2, FUS, FXR1, FXR2, FXYD6, FXYD7, FYN, FZR1, G3BP2, G6PC3, GAB1, GABARAPL2, GABBR1, GABBR2, GABRA4, GABRA5, GABRG1, GABRG2, GAD1, GADD45GIP1, GALM, GALNT1,
GALNT11, GALNT17, GALNT9, GANAB, GARS1, GAS6, GAS7, GATD1, GATD3, GBA1, GDE1, GDF1, GDI1, GDI2, GET1, GGNBP2, GGT7, GHITM, GIMAP4, GIPC1, GIT1, GJA1, GJB1, GJC2, GLMN,
GLRX3, GLTP, GLUD1, GLYR1, GMFG, GNA12, GNAI1, GNAI2, GNAI3, GNAZ, GNB5, GNG10, GNG13, GNG2, GNL3L, GOLGA2, GOLM1, GON7, GORASP2, GOT1, GOT2, GPC1, GPD1, GPI, GPM6A,
GPR137, GPR162, GPR17, GPR37, GPR37L1, GPR75, GPRASP1, GPRASP2, GPRASP3, GPRC5B, GPT2, GRB2, GRHPR, GRIA1, GRIPAP1, GRK2, GRSF1, GRTP1, GSK3A, GSTA4, GTF2F1, GTF2I, GTF3C6, GUK1, GYG1,
H2AX, H2AZ1, HABP4, HACD3, HADHA, HADHB, HAGH, HAGHL, HAPLN2, HARS1, HBB, HBS1L, HCFC1R1, HDAC5, HDGF, HDGFL3, HDHD2, HEPACAM, HEXA, HEXIM1, HIBADH, HID1, HIGD1A, HIGD2A, HINT1,
HIP1R, HK1, HMG20A, HMGB1, HMGCR, HMGCS1, HMGN2, HMGN3, HMOX2, HNRNPA0, HNRNPA1, HNRNPA2B1, HNRNPA3, HNRNPAB, HNRNPD, HNRNPDL, HNRNPF, HNRNPH2, HNRNPH3, HNRNPK, HNRNPL, HNRNPM, HNRNPR, HNRNPUL1, HNRNPUL2,
HOMER3, HOPX, HP1BP3, HPCA, HPCAL4, HPF1, HSD17B10, HSD17B12, HSD17B6, HSD17B8, HSD3B7, HSDL1, HSF4, HSP90AB1, HSP90B1, HSPA12A, HSPA13, HSPA4, HSPA5, HSPA8, HSPA9, HSPB8, HSPD1, HSPE1, HSPH1,
HTATIP2, HTATSF1, HTRA1, HUWE1, HYOU1, HYPK, I3L9Z6_PIG, IAH1, IAPP, ID2, ID4, IDH1, IDH2, IDH3A, IDH3B, IDH3G, IDS, IFT57, IGBP1, IGFBP5, IGFBP7, IGSF1, IGSF11, IGSF21, IGSF8,
IKBKG, IL34, ILF2, ILF3, ILK, ILRUN, IMMT, IMP3, INA, INPP4A, INPP5A, INPP5F, INSIG1, IP6K1, IPO5, IPO7, IPO9, IQSEC1, IQSEC3, ISCU, ISG12(A), ISOC1, ITGA6, ITGAE, ITGAV,
ITGB1, ITM2A, ITM2C, ITPK1, JAK1, JAM3, JPH3, JPH4, JPT1, JTB, KARS1, KAT2B, KBTBD11, KCMF1, KCNC2, KCNC4, KCND2, KCNH2, KCNIP1, KCNIP4, KCNJ10, KCTD17, KCTD2, KDELR1, KHDRBS3,
KHSRP, KIAA0408, KIAA0930, KIAA1191, KIDINS220, KIF1A, KIF1B, KIF1C, KIF21A, KIF3A, KIF3C, KIF5A, KIF5B, KIF5C, KIFAP3, KIFBP, KLC1, KLC2, KLHDC2, KLHDC3, KLHL13, KPNB1, KRTCAP2, KTN1, KXD1,
KYAT3, L1CAM, LAMP1, LAMP2, LAMTOR1, LAMTOR2, LAMTOR4, LAP3, LAPTM4A, LAPTM4B, LAPTM5, LARP1, LARP6, LDHB, LDHB-2, LENG8, LETM1, LFNG, LGALS1, LGI2, LGI3, LGI4, LHFPL6, LHPP, LIMCH1,
LIMK1, LIN37, LIN7B, LINGO1, LITAF, LLPH, LMAN2, LMBRD1, LMF1, LMTK1, LOC100153925, LOC100155572, LOC100156657, LOC100512195, LOC100513767, LOC100513863, LOC100517166, LOC100518170, LOC100519675, LOC100520401, LOC100521680, LOC100522080, LOC100522130, LOC100523244, LOC100523526,
LOC100524239, LOC100524609, LOC100524873, LOC100621389-2, LOC100623742, LOC100624590, LOC100624650, LOC100737768, LOC100737981, LOC100739087, LOC102161654, LOC102162486, LOC102163533, LOC102165761, LOC110255204, LONP2, LPAR1, LPCAT4, LRATD2, LRP11, LRP3, LRPAP1, LRRC4B, LRRC8A, LRRN1,
LRRTM1, LSAMP, LSM14A, LSM3, LSM7, LUC7L3, LUZP2, LY6G5B, LY6H, LZTS2, LZTS3, M6PR, MACROH2A1, MAG, MAGED1, MAGEF1, MAGT1, MAL, MAL2, MAN2A2, MAN2B1, MANBAL, MANF, MAOA, MAOB,
MAP1A, MAP1B, MAP1LC3A, MAP1LC3B, MAP2, MAP2K2, MAP2K4, MAP2K7, MAP3K10, MAP4K4, MAP6, MAP7D1, MAP7D2, MAPK1, MAPK10, MAPK8IP1, MAPK8IP3, MAPK9, MAPRE1, MAPRE2, MAPRE3, MAPT, MARCHF2, MARCHF6, MARCKS,
MAST1, MAT2A, MAT2B, MATR3, MAX, MAZ, MBD3, MBNL2, MBOAT7, MCAM, MCF2L, MCFD2, MCL1, MDH1, MDH2, MDK, MEA1, MED28, MED4, MEF2A, MEGF9, METRNL, MFF, MFGE8, MFN2,
MFSD6, MGAT1, MGAT3, MGLL, MGST3, MICOS10, MICOS13, MICU1, MID1IP1, MIEN1, MIF4GD, MKRN1, MLC1, MLF2, MLLT11, MORF4L1, MORF4L2, MORN4, MPC2, MPP1, MRAS, MRC2, MRM1, MRPL14, MRPL18,
MRPL2, MRPL20, MRPL22, MRPL24, MRPL28, MRPL30, MRPL40, MRPL43, MRPL53, MRPS10, MRPS11, MRPS21, MRPS25, MRPS26, MRPS33, MRPS34, MRPS6, MSANTD3-TMEFF1, MSL3, MSMO1, MSN, MSRB2, MT-2B, MTCH1, MTCL3,
MTHFD1L, MTMR2, MTSS2, MUL1, MVB12B, MX1, MYBBP1A, MYH11, MYL12A, MYO5A, MYRF, MZT1, NAA10, NAA60, NACA, NACC1, NAGK, NANS, NAP1L1, NAP1L2, NAP1L4, NAPA, NAPB, NARS1, NBL1,
NBR1, NCALD, NCAM1, NCBP2, NCKAP1, NCL, NCOA4, NCOA7, NCOR2, NCS1, NCSTN, NDFIP2, NDRG1, NDUFA1, NDUFA10, NDUFA11, NDUFA12, NDUFA13, NDUFA2, NDUFA3, NDUFA5, NDUFA8, NDUFA9, NDUFAB1, NDUFAF3,
NDUFB1, NDUFB2, NDUFB3, NDUFB5, NDUFB6, NDUFB7, NDUFB8, NDUFB9, NDUFS1, NDUFS2, NDUFS3, NDUFS4, NDUFS5, NDUFS6, NDUFS7, NDUFV1, NDUFV2, NDUFV3, NEDD8, NEFH, NEFL, NEFM, NEGR1, NELFCD, NELFE,
NELL2, NEXN, NFASC, NFE2L1, NFE2L2, NFIA, NFIX, NFU1, NFYC, NHERF1, NHERF2, NHP2, NICOL1, NIFK, NIPAL3, NIPSNAP1, NISCH, NKIRAS1, NME1, NME2, NMRAL1, NMT1, NNAT, NOL11, NOP10,
NOP53, NPC1, NPC2, NPEPPS, NPM1, NPTN, NPTXR, NPY, NQO2, NR1D1, NR1D2, NR1H2, NR2F1, NRBP1, NREP, NRSN1, NRSN2, NRXN1, NRXN2, NSA2, NSDHL, NSF, NSFL1C, NSG2, NTAQ1,
NTM, NTNG1, NTRK2, NTS, NTSR2, NUB1, NUCB1, NUCKS1, NUDC, NUDCD3, NUDT14, NUDT3, NUDT4, NUDT7, NUMA1, NUTF2, NXPH1, NYAP1, OAT, OAZ1, OAZ2, OCEL1, OCIAD2, OGDH, OGT,
OLA1, OLFM1, OLFML3, OLIG1, OMG, OPALIN, OPTN, ORMDL3, OSBPL1A, OTUB1, OTUD5, OXA1L, OXR1, OXT, P2RX5, P2RY12, P4HTM, PA2G4, PABPC1, PABPN1, PACS1, PACSIN1, PADI2, PAF1, PAFAH1B1,
PAFAH1B2, PAIP1, PAIP2, PAK1, PAM, PAM16, PANX2, PAPOLA, PAQR6, PARK7, PARP1, PBX2, PBXIP1, PC, PCBD1, PCBP1, PCBP2, PCBP4, PCED1A, PCMT1, PCNP, PCP4L1, PCSK2, PCSK6, PDAP1,
PDCD4, PDCD5, PDCD6IP, PDCL, PDE1B, PDE6D, PDGFRA, PDHA1, PDHB, PDIA3, PDIA6, PDK2, PDLIM3, PDP1, PDRG1, PDZD4, PEF1, PEG3, PELI3, PENK, PEPD, PER1, PET100, PEX19, PFDN1,
PFDN2, PFDN5, PFDN6, PFKL, PFKM, PFKP, PFN1, PFN2, PGAM1, PGAM2, PGBD5, PGD, PGK1, PGM1, PGP, PGRMC1, PGRMC2, PHACTR3, PHAX, PHB1, PHB2, PHC2, PHGDH, PHLPP1, PHYHIP,
PHYHIPL, PI4KA, PIANP, PICALM, PIGB, PIGC, PIGH, PIGP, PIK3IP1, PINK1, PIP4K2A, PITHD1, PITPNA, PITPNB, PITPNM1, PJA1, PJA2, PKIA, PKIB, PKIG, PKP4, PLAAT3, PLBD2, PLD3, PLEKHB2,
PLEKHG3, PLEKHH1, PLEKHM2, PLLP, PLPP1, PLPP3, PLS3, PLTP, PLXDC1, PMCH, PMEPA1, PMM1, PMPCB, PNCK, PNMA2, PNN, PNPLA2, PNPLA6, PNPO, PNRC1, PODXL2, POLDIP2, POLE3, POLR1D, POLR2D,
POLR2E, POLR2G, POLR2K, POMGNT1, POP7, POU3F3, PPA1, PPA2, PPEF1, PPIB, PPID, PPM1A, PPM1B, PPME1, PPP1CB, PPP1CC, PPP1R14A, PPP1R14B, PPP1R16B, PPP1R18, PPP1R1A, PPP1R2, PPP1R9B, PPP2CA, PPP2CB,
PPP2R1A, PPP2R2A, PPP2R2B, PPP2R2C, PPP2R5B, PPP2R5C, PPP2R5D, PPP3CB, PPP5C, PQBP1, PRDX1, PRDX2, PRDX3, PRDX5, PRELID1, PREPL, PRKACA, PRKAG2, PRKAR1A, PRKAR1B, PRKCE, PRKCG, PRKCSH, PRKCZ, PRMT1,
PRMT7, PRNP, PRORP, PRPF19, PRPF31, PRPF8, PRR13, PRRC2A, PRRC2B, PRRT1, PRSS55, PRXL2A, PRXL2B, PSAT1, PSENEN, PSIP1, PSMA1, PSMA2, PSMA5, PSMB4, PSMB6, PSMB7, PSMC1, PSMC2, PSMC3,
PSMC5, PSMC6, PSMD1, PSMD12, PSMD13, PSMD3, PSMD4, PSMD6, PSMD8, PSME3, PSMG3, PSMG4, PTDSS1, PTGES3, PTK2B, PTN, PTOV1, PTP4A1, PTPA, PTPN11, PTPRA, PTPRM, PTPRN, PTPRN2, PTPRS,
PTPRZ1, PTS, PTTG1IP, PURA, PVALB, PYGL, PYGM, PYURF, QDPR, QKI, R3HDM2, RAB10, RAB11A, RAB11B, RAB11FIP3, RAB11FIP4, RAB14, RAB1A, RAB24, RAB28, RAB2A, RAB2B, RAB3A, RAB3GAP1, RAB4B,
RAB5A, RAB6A, RAB7A, RAB9A, RABAC1, RABEP1, RABL6, RAD21, RAD23A, RAD23B, RALB, RALGDS, RALY, RAMP1, RAMP2, RAN, RANBP1, RANBP3, RANGAP1, RAP1A, RAP1GDS1, RAPGEF4, RAPGEF5, RARS1, RASGEF1B,
RBBP4, RBBP7, RBKS, RBM10, RBM17, RBM39, RBM42, RBM5, RBMX, RCAN2, RCC2, RCN2, RDH11, RDX, REEP1, REEP2, REEP3, REEP5, RELA, RELL2, RESP18, RETREG2, REX1BD, REXO2, RFC2,
RFC5, RGCC, RGMA, RGS16, RGS4, RGS5, RGS7BP, RHEB, RHOA, RHOB, RHOC, RHOG, RILPL1, RING1, RIPPLY2, RLBP1, RNASEH2C, RNASEK, RND2, RNF10, RNF11, RNF128, RNF14, RNF141, RNF146,
RNF157, RNF170, RNF208, RNF4, RNF5, RNF7, RNPS1, ROGDI, ROMO1, RPA1, RPH3A, RPL10A, RPL10L, RPL11, RPL12, RPL13, RPL13A, RPL14, RPL17-C18orf32, RPL18, RPL18A, RPL21, RPL22, RPL26, RPL26L1,
RPL27, RPL29, RPL3, RPL30, RPL31, RPL32, RPL35, RPL36AL, RPL39, RPL4, RPL5, RPN1, RPN2, RPP21, RPS11, RPS13, RPS15, RPS16, RPS17, RPS18, RPS19, RPS21, RPS23, RPS29, RPS3A,
RPS4X, RPS5, RPS6, RRAGA, RSRC1, RSRC2, RTF2, RTKN, RTN1, RTN3, RTN4, RTRAF, RUFY3, RUNDC3A, RUSC1, RUSC2, RUVBL1, RWDD1, S100A10, S100A11, S100A14, S100A16, SAE1, SAFB, SALL2,
SAMD14, SAP18, SAR1A, SAR1B, SARAF, SARNP, SARS1, SART1, SAT1, SBDS, SBF1, SC5D, SCAF1, SCAMP1, SCAMP3, SCAMP5, SCAND1, SCARB2, SCCPDH, SCD, SCD5, SCG3, SCG5, SCN1B, SCN2B,
SCPEP1, SCRN1, SCRT1, SDC3, SDCBP, SDF2, SDF4, SDHAF2, SDHB, SDHC, SDHD, SEC11C, SEC61A2, SEC61B, SEC61G, SEC62, SECISBP2L, SELENBP1, SELENOF, SELENOK, SELENOP, SELENOT, SEM1, SEMA4D, SENP3,
SEPTIN11, SEPTIN2, SEPTIN4, SEPTIN5, SEPTIN6, SEPTIN7, SEPTIN8, SEPTIN9, SERBP1, SERF2, SERINC1, SERINC3, SERP1, SERPINE2, SERPING1, SERPINH1, SET, SETD3, SEZ6L, SEZ6L2, SF3A1, SF3B1, SF3B2, SF3B6, SFXN1,
SGK1, SH3BGR, SH3BGRL2, SH3BP5, SH3GL2, SH3GL3, SH3GLB1, SH3GLB2, SH3KBP1, SHANK1, SHISA5, SHTN1, SIK3, SIRT2, SKIC2, SKIC8, SLA-11, SLA-2, SLA2, SLAIN1, SLC12A2, SLC12A5, SLC14A1, SLC17A6, SLC1A2,
SLC1A3, SLC22A17, SLC24A3, SLC25A1, SLC25A11, SLC25A12, SLC25A14, SLC25A16, SLC25A22, SLC25A3, SLC25A33, SLC25A39, SLC25A4, SLC25A5, SLC27A1, SLC27A4, SLC2A6, SLC32A1, SLC33A2, SLC35B1, SLC35G2, SLC39A7, SLC3A2, SLC44A1, SLC44A2,
SLC4A4, SLC6A1, SLC6A11, SLC6A17, SLC6A8, SLC9A6, SLCO2B1, SLX9, SMAP1, SMAP2, SMARCA1, SMARCA2, SMARCA4, SMARCA5, SMARCB1, SMARCD3, SMIM13, SMIM15, SMIM26, SMIM5, SMIM7, SMOC1, SMPD1, SMS, SMYD2,
SNAP91, SNAPIN, SNCA, SNCB, SNF8, SNRNP25, SNRNP70, SNRPD3, SNRPE, SNU13, SNX1, SNX10, SNX12, SNX14, SNX17, SNX3, SNX5, SOD2, SOD3, SON, SORT1, SPCS1, SPCS2, SPCS3, SPG7,
SPOCK1, SPOCK2, SPOCK3, SPON1, SPOP, SPP1, SPR, SPRYD3, SPRYD7, SPTAN1, SPTBN1, SPTSSB, SQLE, SQSTM1, SRCIN1, SRD5A1, SRI, SRP19, SRP68, SRP72, SRP9, SRPK2, SRPRA, SRRM2, SRRT,
SRSF1, SRSF11, SRSF2, SRSF3, SRSF4, SRSF6, SRSF9, SSB, SSR1, SSR2, SSR3, SSR4, SSRP1, SST, SSU72, ST13, ST3GAL3, STARD3NL, STARD7, STAU1, STAU2, STIP1, STK17A, STK25, STRADB,
STRAP, STT3B, STUB1, STX12, STX16-NPEPL1, STX1B, STX7, STXBP1, SUCLA2, SUCLG1, SUCLG2, SUGCT, SUGT1, SULT4A1, SUMO2, SUMO3, SUPT4H1, SUPT5H, SV2A, SVOP, SYAP1, SYBU, SYN1, SYN2, SYNGR1,
SYNGR3, SYNJ1, SYP, SYT1, SYT11, SYT12, SYT13, SYT5, SYT7, TAB1, TACC2, TAF15, TAF7, TAGLN3, TALDO1, TAPBPL, TARDBP, TAX1BP1, TBC1D10B, TBC1D9, TBCA, TBCB, TCAF1, TCEA1, TCEAL1,
TCEAL4, TCEAL8, TCF25, TCF7L2, TCP1, TECR, TERF2IP, TEX2, TFAM, TFG, TFPT, TGFB2, THOC7, THRA, TIGAR, TIMM10B, TIMM8B, TIMP1, TIMP2, TIMP3, TKT, TLN1, TLN2, TM2D2, TM7SF2,
TM9SF2, TM9SF3, TMA7, TMBIM1, TMCC2, TMCO1, TMED10, TMED2, TMED7, TMED9, TMEFF2, TMEM100, TMEM106B, TMEM117, TMEM125, TMEM127, TMEM130, TMEM132A, TMEM141, TMEM144, TMEM145, TMEM151A, TMEM151B, TMEM158, TMEM160,
TMEM163, TMEM176A, TMEM176B, TMEM184C, TMEM203, TMEM205, TMEM208, TMEM230, TMEM248, TMEM254, TMEM258, TMEM259, TMEM278, TMEM35A, TMEM47, TMEM52, TMEM59, TMEM59L, TMEM9B, TMOD2, TMX2, TMX4, TNIK, TNK2, TNNT1,
TNPO2, TOMM20, TOMM22, TOMM40, TOMM7, TOP1, TOP2B, TOR1AIP1, TP53BP2, TP53INP2, TPD52, TPM1, TPM4, TPP1, TPPP3, TPRG1L, TPT1, TRAK2, TRAP1, TRAPPC2B, TRAPPC2L, TRAPPC3, TRAPPC4, TRAPPC5, TRAPPC6B,
TRIAP1, TRIM2, TRIM37, TRIM44, TRIM8, TRIR, TRMT112, TRNP1, TRPC4AP, TSC22D3, TSPAN13, TSPAN3, TSPAN33, TSPAN7, TSPYL1, TSPYL2, TSR2, TSR3, TST, TTC1, TTC22, TTC3, TTC7B, TTC9B, TTLL1,
TTR, TTYH1, TTYH2, TTYH3, TUBA1A, TUBA4A, TUBB, TUBB2B, TUBB4A, TUBGCP2, TUFM, TUSC3, TXN, TXN2, TXNDC15, TXNDC17, TXNL1, TXNL4A, TYROBP, UBA1, UBALD1, UBAP1, UBC, UBE2A, UBE2B,
UBE2E2, UBE2H, UBE2I, UBE2L3, UBE2N, UBE2Q1, UBE2QL1, UBE2V1, UBE3A, UBQLN1, UBXN1, UBXN4, UBXN6, UCHL3, UCK1, UFC1, UGT8, ULK2, UQCC3, UQCR10, UQCRC1, UQCRFS1, UQCRQ, USF1, USF2,
USP11, USP46, USP5, USP7, USP9X, UTP11, VAMP1, VAMP2, VAPB, VAT1, VAT1L, VBP1, VCAM1, VCP, VDAC1, VEGFB, VIM, VMA21, VPS28, VPS29, VPS4A, VPS51, VPS52, VPS72, VSIR,
VTI1B, VWA1, VWC2, VXN, WAC, WARS1, WASF1, WASF2, WASF3, WASHC5, WBP11, WBP2, WDR13, WDR45, WDR47, WDR55, WDR82, WDR83OS, WLS, WNK1, WRNIP1, WSB1, WSB2, XBP1, YARS1,
YBX1, YIPF3, YKT6, YPEL1, YPEL5, YWHAB, YWHAG, YWHAQ, YWHAZ, ZBTB47, ZC3H15, ZCCHC17, ZDHHC20, ZDHHC22, ZDHHC9, ZER1, ZFAND3, ZFAND5, ZFAND6, ZFP36L1, ZMAT2, ZMYND11, ZNF207, ZNF326, ZNF385A,
ZNF428, ZNF462, ZNF638, ZNF664, ZNF706, ZRANB2, ZYX

Genes annotated directly: confidence 3, Aarhus (96):
- A0A287AW63_PIG
- A0A5G2QBT0_PIG
- ABHD16A (abhydrolase domain containing 16A, phospholipase)
- ACTB (actin beta)
- ACTG1 (actin gamma 1)
- ALDOC (aldolase, fructose-bisphosphate C)
- APLP1 (amyloid beta precursor like protein 1)
- APOD (apolipoprotein D)
- APOE (apolipoprotein E)
- APP (amyloid beta precursor protein)
- ATP1A3 (ATPase Na+/K+ transporting subunit alpha 3)
- ATP1B1 (ATPase Na+/K+ transporting subunit beta 1)
- ATP5F1A (ATP synthase F1 subunit alpha)
- ATP5F1B (ATP synthase F1 subunit beta)
- ATP5MK (ATP synthase membrane subunit k)
- ATP6V0C (ATPase H+ transporting V0 subunit c)
- BEX1 (brain expressed X-linked 1)
- BEX3 (brain expressed X-linked 3)
- CALM1 (calmodulin 1)
- CALM3 (calmodulin 3)
- CD63 (CD63 molecule)
- CDH2 (cadherin 2)
- CFL1 (cofilin 1)
- CLU (clusterin)
- CNP (2',3'-cyclic nucleotide 3' phosphodiesterase)
- COX7B (cytochrome c oxidase subunit 7B)
- COXFA4 (cytochrome c oxidase associated subunit FA4)
- CPE (carboxypeptidase E)
- CST3 (cystatin C)
- EEF1A1 (eukaryotic translation elongation factor 1 alpha 1)
- EEF2 (eukaryotic translation elongation factor 2)
- ELOB (elongin B)
- F1RNZ2_PIG
- FAU (FAU ubiquitin like and ribosomal protein S30 fusion)
- FTH1 (ferritin heavy chain 1)
- FTL (ferritin light chain)
- GAP43 (growth associated protein 43)
- GAPDH (glyceraldehyde-3-phosphate dehydrogenase)
- GFAP (glial fibrillary acidic protein)
- GLUL (glutamate-ammonia ligase)
- GNAS (GNAS complex locus)
- GPM6B (glycoprotein M6B)
- GPX4 (glutathione peroxidase 4)
- HSP90AA1 (heat shock protein 90 alpha family class A member 1)
- ITM2B (integral membrane protein 2B)
- LOC100519366 (cytochrome c oxidase subunit 6B1 pseudogene)
- LOC100621287
- MIF (macrophage migration inhibitory factor)
- MT3 (metallothionein 3)
- PCSK1N (proprotein convertase subtilisin/kexin type 1 inhibitor)
- PEA15 (proliferation and apoptosis adaptor protein 15)
- PEBP1 (phosphatidylethanolamine binding protein 1)
- PKM (pyruvate kinase M1/2)
- PLEKHB1 (pleckstrin homology domain containing B1)
- PLP1 (proteolipid protein 1)
- PPIA (peptidylprolyl isomerase A)
- PSAP (prosaposin)
- RPL19 (ribosomal protein L19)
- RPL23A (ribosomal protein L23a)
- RPL24 (ribosomal protein L24)
- RPL34 (ribosomal protein L34)
- RPL37A (ribosomal protein L37a)
- RPL38 (ribosomal protein L38)
- RPL6 (ribosomal protein L6)
- RPL8 (ribosomal protein L8)
- RPLP1 (ribosomal protein lateral stalk subunit P1)
- RPLP2 (ribosomal protein lateral stalk subunit P2)
- RPS12 (ribosomal protein S12)
- RPS20 (ribosomal protein S20)
- RPS24 (ribosomal protein S24)
- RPS25 (ribosomal protein S25)
- RPS27 (ribosomal protein S27)
- RPS27A (ribosomal protein S27a)
- RPS28 (ribosomal protein S28)
- RPS3 (ribosomal protein S3)
- RPS7 (ribosomal protein S7)
- RPS8 (ribosomal protein S8)
- RPS9 (ribosomal protein S9)
- S100A1 (S100 calcium binding protein A1)
- SNAP25 (synaptosome associated protein 25)
- SOD1 (superoxide dismutase 1)
- SPARC (secreted protein acidic and cysteine rich)
- SPARCL1 (SPARC like 1)
- STMN1 (stathmin 1)
- STMN2 (stathmin 2)
- TF-2
- THY1 (Thy-1 cell surface antigen)
- TMSB10 (thymosin beta 10)
- TMSB4X (thymosin beta 4 X-linked)
- TPI1 (triosephosphate isomerase 1)
- TRAPPC9 (trafficking protein particle complex subunit 9)
- UBB (ubiquitin B)
- UCHL1 (ubiquitin C-terminal hydrolase L1)
- VSNL1 (visinin like 1)
- YWHAH (tyrosine 3-monooxygenase/tryptophan 5-monooxygenase activation protein eta)
- Z4YP56_PIG

Term: hypothalamus
The ventral part of the diencephalon that forms the floor and part of the lateral wall of the third ventricle. Anatomically, it includes the preoptic area, optic tract, optic chiasm, mammillary bodies, tuber cinereum, infundibulum, and neurohypophysis, but for physiological purposes the neurohypophysis is considered a distinct structure. The hypothalamus may be divided into five regions or areas (area hypothalamica rostralis, area hypothalamica dorsalis, area hypothalamica intermedia, area hypothalamica lateralis and area hypothalamica posterior) or into three longitudinal zones (periventricular zone, medial zone, and lateral zone). The hypothalamic nuclei constitute that part of the corticodiencephalic mechanism that activates, controls and integrates the peripheral autonomic mechanisms, endocrine activity, and many somatic functions, e.g., a general regulation of water balance, body temperature, sleep, and food intake, and the development of secondary sex characteristics. The hypothalamus secretes vasopressin and oxytocin, which are stored in the pituitary, as well as many releasing factors (hypophysiotropic hormones), by means of which it exerts control over functions of the adenohypophysis.
Identifier: BTO:0000614
Parent terms: is a endocrine gland; part of diencephalon; part of limbic system
